# DNA catabolic process

Organism: Candidozyma auris
Source: Gene Ontology annotations
Aspect: biological process
Evidence codes: IEA electronic annotation

The cellular DNA metabolic process resulting in the breakdown of DNA, deoxyribonucleic acid, one of the two main types of nucleic acid, consisting of a long unbranched macromolecule formed from one or two strands of linked deoxyribonucleotides, the 3'-phosphate group of each constituent deoxyribonucleotide being joined in 3',5'-phosphodiester linkage to the 5'-hydroxyl group of the deoxyribose moiety of the next one.

Genes annotated directly (1):
- B9J08_004596: acts upstream of or within, IEA

Identifier: GO:0006308
Synonyms: DNA breakdown; DNA catabolism; DNA degradation
Parent terms: is a DNA metabolic process; is a nucleic acid catabolic process
